hydrometrocolpos
Mus musculus, Mouse Genome Informatics, Mammalian Phenotype annotations of single-gene genotypes

collection of fluid in the vagina; often due to a congenital obstruction

Identifier: MP:0003537
Synonyms: hydrometrocolops
Parent terms: is a abnormal vagina morphology

Genes whose perturbation gives this phenotype (4):
- Epha1 (Eph receptor A1): Epha1<tm1Sld>/Epha1<tm1Sld> PMID:18802966
- Bmf (BCL2 modifying factor): Bmf<tm1Rjd>/Bmf<tm1Rjd> PMID:19841067
- Bbs4 (Bardet-Biedl syndrome 4): Bbs4<Gt1Nk>/Bbs4<Gt1Nk> PMID:16794820
- Dact1 (dishevelled-binding antagonist of beta-catenin 1): Dact1<tm1.1Bnrc>/Dact1<tm1.1Bnrc> PMID:19701191
